Ventricular fibrillation idiopathic
Homo sapiens, Enrichr library Rare Diseases GeneRIF Gene Lists

Set type: genes associated with a disease
Resource: https://www.ncbi.nlm.nih.gov/gene/about-generif

Genes (27):
CACNA1C, IL6, CRP, CACNB2, CALM2, GPD1L, KCNK17, LMNA, CALM1, ACTN2, HCN4, DPP6, CACNA2D1, KCNE5, KCND3, ADRB1, ADRB2, KCNH2, SCN3B, RYR2, KCNE1, IL1B, RANGRF, KCNQ1, TNNI3K,
PICALM, SCN5A
